Pipsqueak transcription factors (PSQ)
Drosophila melanogaster, FlyBase gene groups

Identifier: FBgg0000782
Parent terms: subgroup of Helix-turn-helix transcription factors (HTH)

Members (13):
bab1 bab2 BtbVII CG15812 CG3726 CG8924 dan danr dany Eip93F lov psq rib
